Organism: Xenopus tropicalis
Source: Gene Ontology annotations
Aspect: biological process
Evidence codes: IBA biological aspect of ancestor

Genes annotated directly (2):
- castor1 (cytosolic arginine sensor for mTORC1 subunit 1): involved in, IBA
- castor2 (cytosolic arginine sensor for mTORC1 subunit 2): involved in, IBA

GO term: cellular response to L-arginine
Any process that results in a change in state or activity of a cell (in terms of movement, secretion, enzyme production, gene expression, etc.) as a result of a L-arginine stimulus.
Identifier: GO:1903577
Parent terms: is a cellular response to amino acid stimulus; is a cellular response to nitrogen compound; is a cellular response to oxygen-containing compound; is a response to L-arginine
